Organism: Drosophila melanogaster
Source: Gene Ontology annotations
Aspect: molecular function
Evidence codes: IEA electronic annotation; ISS sequence or structural similarity

Genes annotated directly (1):
- bur (burgundy): enables, IEA; ISS

GO term: GMP synthase (glutamine-hydrolyzing) activity
Catalysis of the reaction: ATP + XMP + L-glutamine + H2O = AMP + diphosphate + GMP + L-glutamate + 2H+.
Identifier: GO:0003922
Parent terms: is a carbon-nitrogen ligase activity, with glutamine as amido-N-donor
Child terms with annotated genes: GMP synthase activity (1)
